Organism: Homo sapiens
Source: LncTarD

Positively regulated targets (1):
- KPNA2 (karyopherin subunit alpha 2): Hepatocellular carcinoma, ceRNA(miR-411-5p), cell proliferation(+);cell migration(+);cell invasion(+);cell metastasis(+); PMID 34903711

Regulator (lncRNA or gene): KDM4A-AS1 (KDM4A antisense RNA 1)
